Transcription factor: ZNF544 (zinc finger protein 544)
Species: Homo sapiens
Database: ChEA3 tissue library, innate immunity
Content: genes co-expressed with the factor in samples of this tissue

Co-expressed genes (300):
MRPL42, ZNF8, DFFA, GPALPP1, SLC35D4, ORC2, TRAPPC2, ZNF850, GABPB2, ZNF814, ZNF587, TRUB2, ZNF37BP, ZNF121, XPNPEP3, C17orf75, ZNF493, MMS22L, ZNF383, XRCC2, YIPF4, AFMID, LCLAT1, MORN3, ZNF738,
TFDP2, METTL2B, ZNF891, PUS7L, ZNF37A, LYRM7, ZNF766, ZNF431, MPV17L, ZNF829, SLC27A5, ZNF562, C2orf81, SPATS2, C9orf78, ZNF556, ZNF793, KNOP1, LRRC57, GTPBP10, NAPG, POLR1G, RAD51C, ZNF253, C15orf40,
EFCAB11, ZNF426, ZNF490, FAM228B, STAG3L2, DLEU1, PROSER3, PEX26, RAD51D, CNOT2, ORC6, ORC4, GTF2IRD2, ZNF605, CHAF1B, KIAA1328, C12orf76, PTCD3, SPIRE2, CDKL5, DHODH, ZNF667, MRPL3, KIAA0586, WDR12,
STAG3L3, NOL9, ZNF506, ZNF347, RBBP4, FAM227A, LINC02210, ZNF26, ZNF585B, MTO1, ZNF320, RASEF, PDP2, CCDC90B, ZNF419, CHEK1, ZNF788P, PRR3, SCAND2P, MANSC1, ZBTB8A, RNFT2, SLC60A2, ERCC4, IFT22,
ZNF714, NEMF, ZSCAN30, SUZ12P1, ZNF195, ZNF568, C4orf36, CMSS1, TFAP4, CYB5R5, SLC35E3, ZNF483, THOC2, TMEM116, RP11-583F2.1, NUP43, MCF2L2, DNASE1, CSTPP1, RP11-124L9.2, TTPAL, TNRC6B, CCDC180, IZUMO2, ATP10B,
NUP155, TYRO3, ZNF551, MBD5, MSH5, ASTN2, MRPL48, C5orf63, RP11-111M22.2, SCLY, TRIM72, RPAP2, DISP2, GUSBP3, SLC25A16, NME7, ZNF70, CA5B, CNOT7, CROCCP3, TLCD2, NOPCHAP1, SFXN2, ZNF480, ZRANB3,
ZKSCAN3, AGO3, USHBP1, ELAPOR1, PPHLN1, CFAP54, SERTAD4BP, DMD, CEP112, RDH13, SNRPD1, DMAC2L, ZNF791, ZNF826P, ZNF329, YAF2, TSSC2, NANOG, ZNF790, STAG3L5P, TMEM68, MIPOL1, DBT, SUMO2, FBXO22,
GMPS, ALG9, SFXN1, RBM28, MTF2, NSUN5P1, SEPTIN7P2, RBMX, POLN, CA5A, CFAP221, RP11-307A17.2, AACS, MGAT4C, FLVCR1, BCAS4, RP11-1264N5.1, ZNF273, ZNF396, PPIL3, ADAMTSL3, TRMT9B, TSEN2, EFHC1, SLC71A3P,
ASB3, GSTCD, AC004813.1, TMEM156, DNAJC22, RP3-449O17.1, RSRC1, SEPTIN14, N4BP2L2, NOS1, TUT4, OCIAD2, ODF2L, SIRT5, ZNF785, AFG2A, DNAH14, WDR31, ZBTB8B, ALG14, HSD17B2, ABCB9, EEF1G, CCDC30, PDE6A,
PPP1R13L, GNB5, FAM221A, NEDD4, MCM8, CLSPN, NPFFR1, ZNF471, MRPS17P1, DDX10, ZNF7, PCDHA4, ZNF875, ZNF529, ZNF169, KLRD1, SLC36A2, CASP2, SENP7, PATJ, METTL6, TAF8, ZNF549, ZNF765, MPLKIP,
RPRD2, KIR3DX1, DAND5, LRIG2, KPNA5, SPINK9, WDR73, ZNF486, HEMK1, PXMP4, ZNF527, DTWD1, ZNF445, RPS4X, CYP3A5, SLC16A4, R3HDM1, POLR2J3, WDR90, TRIM73, MAPDA, STMND1, TIMM50, TFR2, ZNF675,
ZNF554, ZNG1A, ABCC9, LRRC37A, ATP1A4, RPS6KA5, TMEM67, TMEM45A, ZNF665, TMEM192, SMIM14, MOGAT3, AGMAT, KIF6, ACSL6, AL354828.2, SPC25, DDX19A, MORC4, SACK1F, CDH18, U2SURP, ZNF429, EPB41L4A, PAN3
